Organism: Rattus norvegicus
Source: Rat Genome Database disease ontology annotations
Evidence codes: ISO sequence orthology

Genes annotated directly (1):
- Nup37 (nucleoporin 37): ISO from OMIM; ISO from ClinVar PMID:25741868

Disease: primary autosomal recessive microcephaly 24
A primary autosomal recessive microcephaly that has material basis in homozygous mutation in the NUP37 gene on chromosome 12q23.
Identifier: DOID:0051035
Synonyms: MCPH24
Parent terms: is a autosomal recessive primary microcephaly
